Organism: Homo sapiens
Source: Gene Ontology annotations
Aspect: biological process
Evidence codes: NAS non-traceable author statement

Genes annotated directly (2):
- TERF2 (telomeric repeat binding factor 2): involved in, NAS PMID:15007108
- TERF1 (telomeric repeat binding factor 1): involved in, NAS PMID:15007108

GO term: negative regulation of telomere maintenance via semi-conservative replication
Any process that stops, prevents, or reduces the frequency, rate or extent of the semi-conservative replication of telomeric DNA.
Identifier: GO:0032214
Synonyms: down regulation of telomere maintenance via semi-conservative replication; down-regulation of telomere maintenance via semi-conservative replication; downregulation of telomere maintenance via semi-conservative replication
Parent terms: is a negative regulation of cell cycle process; is a negative regulation of telomere maintenance; is a regulation of telomere maintenance via semi-conservative replication
Regulates: negatively regulates telomere maintenance via semi-conservative replication
